negative regulation of muscle organ development
Sus scrofa, Gene Ontology annotations

Any process that stops, prevents, or reduces the frequency, rate or extent of muscle development.

Identifier: GO:0048635
Synonyms: down regulation of muscle development; down-regulation of muscle development; downregulation of muscle development
Parent terms: is a regulation of muscle organ development; is a negative regulation of developmental process; is a negative regulation of multicellular organismal process
Regulates: negatively regulates muscle organ development
Child terms with annotated genes: negative regulation of striated muscle tissue development (4)
Aspect: biological process
Evidence codes: IEA electronic annotation

Genes annotated directly (1):
- SFMBT1 (Scm like with four mbt domains 1): involved in, IEA

Further genes annotated to more specific terms (4):
- FGF3 (fibroblast growth factor 3)
- SIRT2 (sirtuin 2)
- TGFB1 (transforming growth factor beta 1)
- TWIST1 (twist family bHLH transcription factor 1)
